# SNX11

Organism: Homo sapiens
Source: miEAA, miRTarBase mature

microRNAs (38):
hsa-miR-1249-5p hsa-miR-128-3p hsa-miR-1321 hsa-miR-149-3p hsa-miR-151a-5p hsa-miR-15a-5p hsa-miR-15b-5p hsa-miR-16-5p hsa-miR-195-5p hsa-miR-4270 hsa-miR-4433b-3p hsa-miR-4441 hsa-miR-4481 hsa-miR-4510 hsa-miR-4649-5p hsa-miR-4676-5p hsa-miR-4728-5p hsa-miR-4739 hsa-miR-4745-5p hsa-miR-4756-5p hsa-miR-4779 hsa-miR-484 hsa-miR-575 hsa-miR-6127 hsa-miR-6129
hsa-miR-6130 hsa-miR-6133 hsa-miR-6729-5p hsa-miR-6754-5p hsa-miR-6758-5p hsa-miR-6785-5p hsa-miR-6797-5p hsa-miR-6847-5p hsa-miR-6858-3p hsa-miR-6883-5p hsa-miR-7106-5p hsa-miR-765 hsa-miR-7845-5p
